maturation of SSU-rRNA from tricistronic rRNA transcript (SSU-rRNA, 5.8S rRNA, LSU-rRNA)
Gallus gallus, Gene Ontology annotations

Any process involved in the maturation of a precursor Small SubUnit (SSU) ribosomal RNA (rRNA) molecule into a mature SSU-rRNA molecule from the pre-rRNA molecule originally produced as a tricistronic rRNA transcript that contains the Small Subunit (SSU) rRNA, 5.8S rRNA, and the Large Subunit (LSU) in that order from 5' to 3' along the primary transcript.

Identifier: GO:0000462
Parent terms: is a maturation of SSU-rRNA
Child terms with annotated genes: endonucleolytic cleavage in ITS1 to separate SSU-rRNA from 5.8S rRNA and LSU-rRNA from tricistronic rRNA transcript (SSU-rRNA, 5.8S rRNA, LSU-rRNA) (5); endonucleolytic cleavage to generate mature 3'-end of SSU-rRNA from (SSU-rRNA, 5.8S rRNA, LSU-rRNA) (1); endonucleolytic cleavage to generate mature 5'-end of SSU-rRNA from (SSU-rRNA, 5.8S rRNA, LSU-rRNA) (3); endonucleolytic cleavage in 5'-ETS of tricistronic rRNA transcript (SSU-rRNA, 5.8S rRNA, LSU-rRNA) (5)
Aspect: biological process
Evidence codes: IBA biological aspect of ancestor; IEA electronic annotation

Genes annotated directly (3):
- SLX9 (SLX9 ribosome biogenesis factor): involved in, IEA
- UTP4 (UTP4, small subunit processome component): involved in, IEA; IBA
- UTP6 (UTP6, small subunit processome component): involved in, IEA; IBA

Genes annotated directly: involved in, IBA (15):
AATF, BMS1, DCAF13, DHX37, DIEXF, FCF1, HEATR1, LOC100857859, NOL10, PWP2, RPS13, RPS16, UTP23, UTP3, WDR43

Further genes annotated to more specific terms (9):
NOC4L, PDCD11, POP1, RPS21, RRP9, RRS1, TBL3, UTP18, UTP20
